COMP (Homo sapiens): relations recorded in curated interaction databases

COMP interacts with ADAMTS12 (IntAct) [PMID 16611630, 18485748]; ADAMTS7 (IntAct) [PMID 18485748]; AQP1 (IntAct/BioGRID) [PMID 32296183]; ATOX1 (IntAct/BioGRID) [PMID 32296183]; COL2A1 (HPRD) [PMID 9685393]; COL9A1 (HPRD) [PMID 15047691]; CYSRT1 (IntAct/BioGRID) [PMID 32296183]; FN1 (HPRD) [PMID 12225811]; HSP90B1 (IntAct) [PMID 23956175]; HSPA5 (IntAct) [PMID 23956175]; HYOU1 (IntAct) [PMID 23956175]; MATN2 (BioGRID) [PMID 33961781]; MEOX2 (BioGRID) [PMID 32296183]; NUFIP2 (IntAct/BioGRID) [PMID 32296183]; OTX1 (IntAct/BioGRID) [PMID 25416956, 31515488, 32296183]; P4HB (IntAct) [PMID 23956175]; PDIA4 (IntAct) [PMID 23956175]; PPIA (IntAct) [PMID 23956175]; PPIB (IntAct) [PMID 23956175]; SGTB (IntAct/BioGRID) [PMID 32296183]; SOX2 (BioGRID) [PMID 34732716]; STAT3 (BioGRID) [PMID 33961781]; VHL (BioGRID) [PMID 33961781].